# normal centromeric outer repeat transcript-derived siRNA level

Organism: Schizosaccharomyces pombe
Source: PomBase single-locus phenotype annotations

A cell phenotype observed in the vegetative growth phase of the life cycle in which the amount of small interfering RNA transcripts derived from the centromere outer repeat region measured in a cell is normal (i.e. indistinguishable from wild type).

Genes whose perturbation gives this phenotype (14):
- chp1 (heterochromatin (HP1) family chromodomain protein Chp1): chp1-D48S,D51S (amino_acid_mutation, Not assayed or wild type, transcript expression level) PMID:19362535; chp1-N59A (amino_acid_mutation, Not assayed or wild type, transcript expression level) PMID:19362535; chp1-E23V (amino_acid_mutation, Not assayed or wild type, transcript expression level) PMID:19362535; 3 more
- clr4 (histone lysine H3-K9 methyltransferase (Suv39) Clr4): clr4delta (deletion, transcript expression level) PMID:20211136
- dis3 (3'-5' exoribonuclease subunit Dis3): dis3-54 (amino_acid_mutation, Not assayed or wild type, transcript expression level) PMID:17380189
- hht2 (histone H3 h3.2): hht2-K4R (amino_acid_mutation, Not assayed or wild type, transcript expression level) PMID:20299449
- hrp3 (CHD family chromatin remodeller Hrp3): hrp3delta (deletion, transcript expression level) PMID:22990236
- lsd1 (histone demethylase SWIRM1): lsd1delta (deletion, transcript expression level) PMID:17434129
- raf1 (CLRC ubiquitin ligase complex WD repeat subunit Raf1/Dos1): raf1delta (deletion, transcript expression level) PMID:20211136
- raf2 (CLRC ubiquitin ligase complex subunit Raf2): raf2delta (deletion, transcript expression level) PMID:20211136
- rik1 (CLRC ubiquitin ligase complex WD repeat protein Rik1): rik1delta (deletion, transcript expression level) PMID:20211136
- seb1 (poly(A)site selection protein Seb1): seb1-G76S,R442G,I524V (amino_acid_mutation, Not assayed or wild type, reporter gene assay) PMID:24013500
- set1 (histone H3-K4 methyltransferase Set1): set1delta (deletion, transcript expression level) PMID:20299449
- sir2 (histone deacetylase, Sirtuin family, NAD-dependent Sir2): sir2delta (deletion, transcript expression level) PMID:23771057
- stc1 (CLRC complex-Argonaute linker protein Stc1): stc1delta (deletion, transcript expression level) PMID:20211136
- tas3 (RITS complex subunit 3): tas3-W265A,G266A (amino_acid_mutation, Not assayed or wild type, Co-immunoprecipitation experiment) PMID:17531816

Identifier: FYPO:0002837
Synonyms: normal centromeric outer repeat transcript-derived siRNA level during vegetative growth; normal level of siRNAs homologous to outer repeats
Parent terms: is a normal centromeric outer repeat transcript level
